Organism: Homo sapiens
Source: Alliance of Genome Resources disease annotations
Evidence codes: IAGP association of genotype and phenotype; IEA electronic annotation

Associated genes (1):
- KCNJ1 (potassium inwardly rectifying channel subfamily J member 1): implicated via orthology, IEA based on Kcnj1 (Mmu) | implicated, IAGP

Disease: Bartter disease type 2
A Bartter disease that has material basis in homozygous or compound heterozygous mutation in the potassium channel ROMK gene (KCNJ1) on chromosome 11q24.
Identifier: DOID:0110143
Synonyms: BARTS2; Bartter syndrome type 2; Bartter syndrome type 2 antenatal; Hyperprostaglandin E syndrome 2; HYPOKALEMIC ALKALOSIS WITH HYPERCALCIURIA 2, ANTENATAL; KCNJ1-RELATED CONDITION
Parent terms: is a Bartter disease
